Organism: Homo sapiens
Source: Probes & Drugs

Targets (23):
- AGL (amylo-alpha-1,6-glucosidase and 4-alpha-glucanotransferase): biochemical pActivity 5.0
- BCHE (butyrylcholinesterase): biochemical pActivity 5.0
- BGLA: biochemical pActivity 4.13
- CBG-1: biochemical pActivity 4.92
- FUCA1 (alpha-L-fucosidase 1): biochemical pActivity 4.58
- GAA (alpha glucosidase): inhibitor, stabiliser; biochemical pActivity 6.82; cellular pActivity 7.22; drug target
- GANAB (glucosidase II alpha subunit): inhibitor; biochemical pActivity 5.28
- GANC (glucosidase alpha, neutral C): inhibitor; biochemical pActivity 5.49
- GBA1 (glucosylceramidase beta 1): biochemical pActivity 4.33
- GBA2 (glucosylceramidase beta 2): biochemical pActivity 4.61
- GBA3 (glucosylceramidase beta 3 (gene/pseudogene)): biochemical pActivity 4.1
- GLA (galactosidase alpha): biochemical pActivity 4.58
- GLB1 (galactosidase beta 1): biochemical pActivity 4.54
- KLRB1A: biochemical pActivity 5.0
- LCT (lactase): biochemical pActivity 4.21
- MAL12: biochemical pActivity 4.4
- MAL32: biochemical pActivity 4.4
- MAL62: biochemical pActivity 4.4
- MGAM (maltase-glucoamylase): biochemical pActivity 4.4
- MGAM2 (maltase-glucoamylase 2 (putative)): biochemical pActivity 4.4
- PDGFB (platelet derived growth factor subunit B): biochemical pActivity 5.7
- SI (sucrase-isomaltase): biochemical pActivity 4.4
- TREH (trehalase): biochemical pActivity 4.38

Compound: DUVOGLUSTAT
